Organism: Homo sapiens
Source: Harmonizome dataset DISEASES Text-mining Gene-Disease Association Evidence Scores
Set type: disease
Association: gene-disease associations from automated text-mining of biomedical literature
Measurement: association by text-mining

Genes (48):
KNTC1, PTH, ALPG, ALPP, ALPL, BGLAP, FGF23, TNFRSF11B, XPO4, ACP3, CALCA, BMP7, KL, IGF1, MGAM, B2M, SOST, ALB, AHSG, CASR, VDR, PTH1R, NEK8, SELENOO, CYP27B1,
BBX, PCTP, MGP, PTHLH, TNFSF11, SLC7A11, HIF1AN, PRSS50, RUNX2, COL1A2, FDXR, CNMD, IGFBP5, GHR, ONECUT3, IGFBP2, PHEX, FGF1, MCM3, KHDRBS3, IGFBP1, FANCB, GALNT3

Set: renal osteodystrophy
